Organism: Homo sapiens
Source: Enrichr library PFOCR Pathways 2023
Set type: genes read from a pathway figure of a published paper
Resource: https://pfocr.wikipathways.org/

Genes (9):
DPAGT1, FCSK, FPGT, GALE, GALK2, GNE, OGT, RENBP, UAP1

Set: PMC2770326 F6
Study: PMC2770326
